Organism: Macaca mulatta
Source: Gene Ontology annotations
Aspect: biological process
Evidence codes: IEA electronic annotation

Genes annotated directly (1):
- ATF2 (activating transcription factor 2): involved in, IEA

Further genes annotated to more specific terms (6):
CDHR2, FAP, LATS2, PAK1, SMO, STK3

GO term: detection of cell density
The series of events in which information about the density of cells in a population is received and converted into a molecular signal.
Identifier: GO:0060245
Parent terms: is a detection of biotic stimulus
Child terms with annotated genes: contact inhibition (6)
